# Tfap2a (transcription factor AP-2, alpha) (part 3 of 5)

Organism: Mus musculus
Source: UniBind robust binding sites
Method: ChIP-seq peaks with a well-placed motif match, within 1000 bases of a transcription start site; from most of the collection's experiments

Genes with a site, most supported first, continued:
Plekhg2, Zfp36, Gm44710, Paf1, Med29, Hnrnpl, Gm44702, Psmd8, Spint2, Ppp1r14a, Dpf1, Sipa1l3, Zfp568, ENSMUSG00000109049, Arhgap33, Usf2, Gm17077, Hpn, Gramd1a, Gm12781, Gm45091, Rhpn2, Cep89, Faap24, Nudt19,
ENSMUSG00000097509, Rgs9bp, Pdcd5, Dpy19l3, Uri1, Ccne1, AI987944, Gm17102, AW146154, Gm20449, Zfp788, 1700028J19Rik, 2410002F23Rik, Gm28496, Atf5, ENSMUSG00000074141, Nup62, Pnkp, Ptov1, Gm15545, Prmt1, Irf3, Bcl2l12, Rras, Pih1d1,
Aldh16a1, Tead2, Slc6a21, Plekha4, Ppp1r15a, Bcat2, ENSMUSG00000110357, Dbp, Kdelr1, Sergef, Gtf2h1, Hps5, Cyfip1, Gm27252, Klf13, Mtmr10, Gm45212, Mphosph10, Mcee, Nsmce3, Tjp1, Tars3, Tm2d3, Snrpa1, Lrrk1,
Adamts17, 4833412C05Rik, Slco3a1, Polg, ENSMUSG00000108599, Zfp710, Sema4b, Ttll13, Man2a2, Crtc3, Zfp592, Gm44899, 3110040N11Rik, Gm45845, Gm45016, Btbd1, Gm32850, Gm45056, Efl1, Saxo2, Mesd, Gm49493, Ctxnd1, Fah, Zfand6,
2610206C17Rik, Fzd4, Eed, E230029C05Rik, Pcf11, Ddias, Prcp, Tenm4, Capn5, Acer3, Thap12, ENSMUSG00000086477, Xrra1, Spcs2, Chrdl2, Lipt2, Mrpl48, ENSMUSG00000082210, Plekhb1, Mir3102, Stard10, Arap1, Clpb, Numa1, Nup98,
Stim1, Or52n4, Fhip1b, Gm45885, Trim3, Mrpl17, Wee1, Sbf2, Adm, ENSMUSG00000099803, Eif4g2, Usp47, Parva, Far1, Cyp2r1, Plekha7, Snord14a, Rps13, Gm44777, Pik3c2a, ENSMUSG00000108461, ENSMUSG00000109445, Mettl9, ENSMUSG00000053358, 1700025J12Rik,
4933432K03Rik, Ubfd1, Ears2, Ndufab1, Rbbp6, ENSMUSG00000108452, Tnrc6a, Arhgap17, Nsmce1, Katnip, Gtf3c1, Xpo6, Spns1, Cln3, Nupr1, Mapk3, ENSMUSG00000055323, Ypel3, Ppp4c, Zfp688, Zfp689, B130055M24Rik, Fbrs, Ctf1, Orai3,
Stx4a, Zfp668, Prss8, Prss36, Pycard, Gm45205, Trim72, ENSMUSG00000087530, Armc5, Zfp696, 2310057M21Rik, Chst15, Zranb1, 9430038I01Rik, Glrx3, Bnip3, Gm9358, Pwwp2b, ENSMUSG00000110115, Spef1l, Fuom, Paox, Urah, Bet1l, Ric8a,
Gm45785, Pkp3, Ptdss2, Mir210, Tmem80, Deaf1, Pidd1, Gm10575, Polr2l, Ap2a2, Tollip, Mob2, Dhcr7, Ppfia1, LTO1, Bc1, Arhgef18, Saxo5, Camsap3, Stxbp2, Timm44, Ccl25, Elavl1, Irs2, Naxd,
Upf3a, Coprs, Kbtbd11, Agpat5, Defb2, Defb9, Defb11, Gm36879, Slc25a15, 1810012K16Rik, Golga7, Gm45412, Adam9, Tm2d2, Plekha2, ENSMUSG00000110148, Letm2, ENSMUSG00000043794, Plpp5, Fnta, Erlin2, Plpbp, ENSMUSG00000091154, Rnf122, Mak16,
Wrn, Purg, Dusp4, Tnks, ENSMUSG00000054247, Mfhas1, Prag1, Cyp4v3, Snx25, Gm15634, Irf2, Stox2, Hmgb2, Galnt7, ENSMUSG00000110289, Mfap3l, ENSMUSG00000109930, Sh3rf1, Naf1, Zfp868, Lpar2, Yjefn3, Ndufa13, Tssk6, Slc25a42,
Armc6, Sugp2, Uba52, Gdf15, Pgpep1, Jund, ENSMUSG00000080058, Pik3r2, Ccdc124, Myo9b, Haus8, Use1, Ocel1, Nr2f6, Babam1, Gtpbp3, Slc27a1, Colgalt1, Jak3, Zfp617, Slc35e1, ENSMUSG00000097000, Large1, Tom1, Gm45822,
Arhgap10, ENSMUSG00000097882, Gab1, ENSMUSG00000109587, Il15, Scoc, Gipc1, Pkn1, Samd1, Mir8111, Misp3, Mir1199, Gm37352, Trmt1, Gcdh, Prdx2, Thsd8, Junb, Trir, Tnpo2, 4921524J17Rik, 1700051O22Rik, Tent4b, Nod2, Sall1,
Tox3, Aktip, Lpcat2, ENSMUSG00000109669, Gm30606, Amfr, Mt3, Gm45774, Mt1, Nup93, Herpud1, Gm15890, Nlrc5, ENSMUSG00000097194, Psme3ip1, Rspry1, Cx3cl1, Ciapin1, Coq9, Adgrg1, Katnb1, Usb1, Zfp319, Gins3, Got2,
Cklf, Cdh16, Cbfb, ENSMUSG00000064494, Elmo3, Hsd11b2, Ctcf, Agrp, Gm5914, Slc7a6, Zfp90, Cdh3, Has3, Sntb2, Pdf, Terf2, Mir7075, Nfat5, Nob1, Phlpp2, Gm17344, Cog4, Sf3b3, Exosc6, ENSMUSG00000084808,
Glg1, Bcar1, Gabarapl2, Cdyl2, Atmin, Gcsh, Cmip, Mphosph6, ENSMUSG00000074065, Mbtps1, Dnaaf1, Hsdl1, Klhl36, Usp10, ENSMUSG00000092329, Zdhhc7, A130014A01Rik, Gse1, Clmb, Cox4i1, Emc8, Gm27021, Mir7237, Zc3h18, Snai3,
Piezo1, Cdt1, Trappc2l, Galns, Ankrd11, 2810013P06Rik, Spg7, Rpl13, ENSMUSG00000064450, Chmp1a, Spata33, Fanca, Tcf25, Def8, Afg3l1, Gm45866, Nup133, Gm45890, Pgbd5, Cog2, Arv1, Ttc13, Fsaf1, Gnpat, Tsnax,
Slc35f3, Tarbp1, Rbm34, Itgb1, Gucy1a2, Dcun1d5, Dync2h1, Tmem123, Birc2, Mtmr2, Cep57, Fam76b, Sesn3, Cwc15, Kdm4d, Vstm5, Zfp558, Zfp560, ENSMUSG00000110910, Zfp426, Zfp846, Fbxl12, Ubl5, Dnmt1, Tyk2,
Cdkn2d, Slc44a2, Gm39302, Carm1, Ccdc159, Tmem205, Rgl3, Zfp810, Rp9, Dpy19l1, Gm47772, Herpud2, Gm29642, Septin7, Vps26b, Ncapd3, Adamts8, St14, Kcnj5, Kcnj1, Hyls1, Pate2, Zfp202, Scn3b, Arhgef12,
D630033O11Rik, Nectin1, Mfrp, Upk2, ENSMUSG00000060380, Ift46, Tmem25, Gm48702, Tagln, Pafah1b2, Cadm1, Usp28, Pih1d2, Nkapd1, Dixdc1, Ppp2r1b, 2010007H06Rik, Pou2af3, Rdx, Zc3h12c, Poglut3, Cul5, Gm16124, Slc35f2, Idh3a,
Dnaja4, Ireb2, Psma4, AY074887, Rcn2, Pstpip1, Peak1, Imp3, Sin3a, Prmt2ip, Clk3, Arid3b, Cd276, ENSMUSG00000103486, Hcn4, Neo1, Bbs4, Arih1, Parp6, Lrrc49, Gm5122, Glce, Mir5133, ENSMUSG00000111232, Anp32a,
Fem1b, Cln6, Pias1, Smad3, Map2k1, Dpp8, Clpx, Rbpms2, Ppib, Snx22, Snx1, Usp3, Aph1b, Aph1c, Gm17098, Lactb, Rora, Anxa2, Sltm, Aldh1a2, Tcf12, 4930509E16Rik, Tmod3, Cilk1, Gm3126,
Mto1, Gm17324, Slc17a5, Cox7a2, Cdc50a, 4930429F24Rik, Senp6, Myo6, Mei4, Phip, Elovl4, Tent5a, Me1, A330041J22Rik, Snx14, U2surp, Gm28424, Xrn1, ENSMUSG00000097777, Faim, Pik3cb, 1600029I14Rik, Msl2, Ppp2r3a, Srprb,
Tmem108, Nphp3, Gm33054, Gm37563, Wdr82, Twf2, Alas1, Gm33564, Parp3, Rad54l2, Rbm15b, 6430571L13Rik, Tmem115, Hyal2, Gm9917, Ifrd2, Gm16343, Sema3b, Gnai2, Sema3f, Rbm6, Inka1, ENSMUSG00000088955, Gmppb, Apeh,
Rhoa, Tcta, Klhdc8b, Ccdc71, Qrich1, Ndufaf3, ENSMUSG00000103103, ENSMUSG00000092915, Mir191, Dalrd3, Wdr6, P4htm, Slc25a20, Ip6k2, Celsr3, Slc26a6, Ccdc51, Tma7, Plxnb1, Cdc25a, Map4, Scap, Kif9, Klhl18, Als2cl,
Tmie, Clasp2, Dync1li1, Cmtm6, Cmtm8, Osbpl10, Azi2, Acvr2b, Zbtb47, ENSMUSG00000097820, ENSMUSG00000092042, Gask1a, Snrk, Ano10, Tmem42, Gm9856, Gm49323, Exosc7, Zdhhc3, Cdcp1, Tmem158, Lars2, Limd1, Usp27x, Gm14379,
Wdr45, Gm45208, Xk, Dynlt3, AA414768, Fundc1, Cdk16, Pgrmc1, Steep1, Ube2a, Upf3b, Xiap, Zfp280c, Ints6l, Mmgt1, Htatsf1, Cd99l2, Hmgb3, Vma21, Bcap31, Abcd1, Arhgap4, ENSMUSG00000015290, Mtcp1, Brcc3,
Cmc4, Pls3, Tab3, Klhl15, Amer1, Ophn1, Efnb1, Zmym3, Hmgn5, Rbm41, Tmem164, Alg13, Shroom2, Rragb, Sat1, Bclaf3, Sh3kbp1, Pdha1, Phka2, Rai2, Rbbp7, Ctps2, Zrsr2, ENSMUSG00000087677, Mybl1,
Cops5, A830018L16Rik, Slco5a1, Lactb2, Sbspon, Rpl7, ENSMUSG00000101644, Khdc1a, Gm29107, Ogfrl1, B3gat2, Mir5103, ENSMUSG00000102336, Amer3, ENSMUSG00000045815, Fam168b, Gm37146, Sema4c, ENSMUSG00000087589, Gm16151, Chst10, Gm6621, Creg2, ENSMUSG00000097083, Gpr45,
Uxs1, Tpp2, Ercc5, Wdr75, Stat1, Nemp2, Mfsd6, Ormdl1, Pms1, Gm28778, Gtf3c3, Pgap1, Sf3b1, Coq10b, ENSMUSG00000103030, Hspd1, Hspe1, Maip1, Tyw5, Clk1, Gm20257, Als2, Fzd7, Wdr12, Pard3b,
Nrp2, Ino80dos, Ino80d, Atic, Tmbim1, Cdk5r2, Cryba2, Ihh, Dnajb2, Gm28294, Speg, Serpine2, Cab39, B3gnt7, Gm28626, Dis3l2, Akp-ps1, Eif4e2, Sag, Dgkd, Gm38365, Ugt1a6a, ENSMUSG00000099848, Sh3bp4, Gm38277,
Gm28199, Ube2f, Espnl, Gm17090, ENSMUSG00000100781, Rnpepl1, 5033417F24Rik, Capn10, Thap4, Atg4b, Gm53038, Gin1, Phlpp1, Gm20753, Bcl2, Ralb, Tmem185b, Gm27184, Steap3, Insig2, Gm37174, Ccdc93, Htr5b, Ddx18, Actr3,
Ccnt2, 2900009J06Rik, Ubxn4, Gm28856, Slc60a1, Cdk18, Gm29629, Ppp1r15b, Atp2b4, Btg2, Adipor1, Ptprv, Shisa4, Ipo9, Gm26568, Gm19136, Ptgs2, Ptgs2os, Tpr, Odr4, Hmcn1, Gm37671, Niban1, 1700025G04Rik, Smg7,
Stx6, Lhx4, Gm38043, ENSMUSG00000049881, Rasal2, Sec16b, Vamp4, Prrc2c, Mettl18, Firrm, Gm32391, Mpzl1, Gm37469, Pou2f1, Gm26665, Pogk, Uck2, ENSMUSG00000102909, Tmco1, Nos1ap, Olfml2b, Ndufs2, Adamts4, Usp21, Usf1,
Vangl2, Dusp23, Gm26801, Desi2, Lin9, Lefty2, Nvl, ENSMUSG00000102234, Hhipl2, ENSMUSG00000104022, Gm37800, C130074G19Rik, Mark1, Rab3gap2, Lyplal1, Gm26169, Tgfb2, Gm29491, Gm55759, Cenpf, Gm30725, ENSMUSG00000097845, Ints7, Dtl, 1700034H15Rik,
Rd3, ENSMUSG00000097416, Gm10516, Gm37055, Syt14, Utp25, Irf6, Plxna2, Cnksr3, Samd5, Fbxo30, ENSMUSG00000097007, Aig1, Adgrg6, ENSMUSG00000111888, Reps1, Ccdc28a, Hebp2, Arfgef3, Gm32926, Perp, Il22ra2, Map3k5, Myb, Stx7,
Moxd1, Enpp1, Echdc1, ENSMUSG00000110830, Rnf217, Nkain2, Trdn, Tspyl1, Traf3ip2, Traf3ip2os1, Smpd2, Ppil6, Foxo3, ENSMUSG00000111293, 1700027J07Rik, Popdc3, Gm15934, Rfx6, Smpdl3a, Septin10, Sowahc, Cdh23, Slc29a3, Unc5b, Pald1,
Lrrc20, Mir7662, Supv3l1, 4930507D05Rik, Vps26a, Srgn, Ddx21, Gm47257, Slc25a16, Rufy2, Hnrnph3, Pbld2, Jmjd1c, Rtkn2, Ube2d1, Snrpd3, Gucd1, Mif, Dip2a, Pcnt, Ftcd, Adarb1, Ube2g2, Cfap410, Pfkl,
Icosl, ENSMUSG00000112433, Syde1, ENSMUSG00000112021, Bsg, Gm25794, E130317F20Rik, Stk11, Pcsk4, Reep6, Csnk1g2, Dot1l, Gm17151, Amh, Mir1982, Sppl2b, Lsm7, Tmprss9, Timm13, Gipc3, Tektip1, Mir6913, Gm48551, Nfic, Ncln,
Gna11, Tle5, Tle6, ENSMUSG00000112084, Slc41a2, Hsp90b1, Ttc41, ENSMUSG00000092686, Chpt1, Ano4, Bltp3b, Ikbip, Apaf1, Tmcc3, Cep83, Cep83os, Poc1b, Galnt4, Gm48768, ENSMUSG00000112082, Gm34983, Rassf9, Alx1, Tmtc2, Gm15663,
Krr1, Rab21, ENSMUSG00000112301, Kcnmb4, Kcnmb4os2, Gm48903, Saxo6, ENSMUSG00000088924, Ppm1h, Tspan31, A730063M14Rik, Kif5a, Nxph4, Gm16229, ENSMUSG00000040195, Il23a, Coq10a, Ankrd52, Gm47540, Cd63, Gm18755, Patz1, Pik3ip1, Gm12592, Rnf215,
Sf3a1, Ccdc157, Tbc1d10a, Mtmr3, Nefh, Rasl10a, Ccdc117, Pgam2, Npc1l1, Ogdh, Zmiz2, Zpbp, Ikzf1, ENSMUSG00000085652, Ppp3r1, Pno1, Dnaaf10, Slc1a4, Tmem17, Commd1, Commd1b, Gm24398, Xpo1, ENSMUSG00000032985, Pnpt1,
Ppp4r3b, ENSMUSG00000085772, Npm1, Wwc1, Ccnjl, Pwwp2a, Ublcp1, Lsm11, Thg1l, Cnot6, Tbc1d9b, Ltc4s, Zfp879, Gm12661, N4bp3, D930048N14Rik, Trappc2b, Xtbd1, Skp1, Hspa4, Shroom1, Gm74490, Mir7671, Cdc42se2, Atox1,
Zfp692, Or2z2, Trim11, 2310058D17Rik, Iba57, Gjc2, 2310033P09Rik, ENSMUSG00000072898, Wnt9a, Pld6, Nt5m, Gid4, Atpaf2, Shmt1, Tmem11, Aldh3a2, Mapk7, Sack1g, Zswim7, Ttc19, Zfp287, ENSMUSG00000082256, Cox10, ENSMUSG00000087497, Arhgap44,
Tmem238l, Adprm, Sco1, Gas7, Stx8, Cfap52, Ntn1, Vamp2, Sox15, Zbtb4, Zzef1, Cyb5d2, Hic1, Ovca2, Mir3971, Pitpna, Myo1c, Abr, Cpd, Blmh, Ankrd13b, Traf4, Mir7653, Slc13a2, Ksr1,
ENSMUSG00000086474, 5730455P16Rik, Asic2, Slfn2, ENSMUSG00000064856, Dusp14, Pctp, Tob1, ENSMUSG00000089404, Itga3, Fam117a, Gm11521, Nxph3, ENSMUSG00000085578, 4833417C18Rik, Hoxb5, Hoxb3, Copz2, Mir152, Sp6, Npepps, Gm11592, Socs7, Arhgap23, Epop,
Cisd3, Pnmt, Erbb2, Thra, Smarce1, Krt19, Fkbp10, Nkiras2, Stat5b, Tubg2, Psme3, Rundc1, Gm27029, Ptges3l, Nbr1, Lsm12, G6pc3, Hdac5, Mir8101, Mir6930, Fzd2, Gjc1, Higd1b, Mir6931, Plcd3,
Acbd4, Spata32, Ace, Limd2, ENSMUSG00000075480, Ern1, Kpna2, Prkca, Arsg, Slc16a6, Wipi1, Prkar1a, Sstr2, Ttyh2, Fads6, Armc7, Mrps7, Mif4gd, Mir5621, Tsen54, Myo15b, Evpl, Rnf157, Gm11742, Rhbdf2,
Prcd, Snord1c, Mgat5b, ENSMUSG00000086902, Gm11734, Tmc6, Gm11724, Afmid, Tk1, Tha1, Pgs1, Engase, Cbx4, Gaa, Nptx1, Chmp6, Tepsin, Ndufaf8, ENSMUSG00000043993, Bahcc1, Slc25a10, ENSMUSG00000102881, Pcyt2, ENSMUSG00000053613, Notum,
Gm17178, Gps1, Rfng, Gm11773, Ogfod3, Hexd, Fn3krp, Metrnl, Kif3c, Asxl2, 1110002L01Rik, Ncoa1, Itsn2, Gm3625, Pfn4, Fam228b, Rhob, Pum2, Sdc1, ENSMUSG00000096940, Rdh14, Kcns3, Gm48213, Mir6387, Gm36372,
Gm48605, Lpin1, Gm49326, Iah1, Rrm2, Kidins220, ENSMUSG00000113774, ENSMUSG00000113587, Cmpk2, Gm48904, Gm24922, Snx13, Ahr, Gm48236, Tspan13, Bzw2, Ankmy2, Dnajb9, Mir5627, G2e3, Cfl2, ENSMUSG00000113209, Baz1a, Gm37291, Sec23a,
Pnn, 9330151L19Rik, Gm49383, Klhdc1, 5830428M24Rik, Actr10, Psma3, Timm9, 2700049A03Rik, Dhrs7, Ppm1a, Cdc50b, Zbtb1, Zbtb25, Hspa2, Mir5135, Pals1, Tmem229b, Plekhh1, ENSMUSG00000112545, Gm47767, Erh, Slc39a9, ENSMUSG00000044062, Plekhd1,
Sipa1l1, Gm48242, Dcaf4, Gm29361, Psen1, Gm47681, Numb, Gm26571, Acot1, Entpd5, Bbof1, Abcd4, Ylpm1, Rps6kl1, Pgf, Mlh3, Jdp2, Gm47863, Ttll5, Erg28, Tgfb3, Gm48008, Irf2bpl, Tmed8, Samd15,
Ahsa1, Vipas39, ENSMUSG00000106561, Snw1, Zc3h14, Kcnk13, Ttc7b, Gm49703, Tc2n, Rin3, Lgmn, Serpina16, Serpina1f, Dicer1, Clmn, Syne3, Gm47796, Atg2b, Gskip, Hhipl1, Slc25a47, Gm19605, Dync1h1, Gm35558, Gm17111,
Hsp90aa1, Ankrd9, Gm40578, Trmt61a, Aspg, Mir3073a, Mir3073b, Adss1, Siva1, Mir6939, Zbtb42, Mir6940, ENSMUSG00000113830, Nudt14, Crip1, Gm48620, ENSMUSG00000096107, Gdi2, Larp4b, Heatr1, Tbce, Gm48017, Vps41, Zscan12, H4c2,
ENSMUSG00000075029, H1f1, Aldh5a1, ENSMUSG00000086448, Exoc2, ENSMUSG00000056257, 1110046J04Rik, Nqo2, Psmg4, Pxdc1, Gm15908, Gm47157, Gm29458, Snrnp48, Txndc5, ENSMUSG00000114638, Slc35b3, ENSMUSG00000096932, Gm26688, Tmem14c, Elovl2, Tbc1d7, Rnf182, Gm27007, Jarid2,
Gm34466, Fam8a1, Nhlrc1, Fam120a, Wnk2, Diras2, Sfxn1, Gm48623, Thoc3, Arl10, Dbn1, Dok3, Ddx41, ENSMUSG00000114633, B230219D22Rik, Pcbd2, Spock1, Qng1, Gm47942, Ntrk2, ENSMUSG00000021557, ENSMUSG00000114526, ENSMUSG00000080666, Gm48583, Gm47513,
Slc71a2, Gm48894, Tent4a, Gm17108, Ube2ql1, ENSMUSG00000113796, Adamts16, Irx2, ENSMUSG00000093587, Tppp, Gm15912, Cep72, Pdcd6, Lrrc14b, ENSMUSG00000112964, Glrx, Gpr150, Nr2f1os, Lysmd3, Polr3g, Mblac2, ENSMUSG00000114372, Gm55122, Ccnh, Rasa1,
Cox7c, Rps23, Atg10, Zcchc9, Jmy, Arsb, Gm47210, Ap3b1, Gm9776, Gm48730, F2r, Hexb, Gm34388, Btf3, Gm9828, Mccc2, Cdk7, ENSMUSG00000104214, Gm54655, Erbin, Gm47851, Nln, Sgtb, Trappc13, Trim23,
Shld3, Rnf180, Gm28989, Elovl7, Map3k1, ENSMUSG00000114536, Slc38a9, Ccno, Mir449c, Cdc20b, Gpx8, Emb, Gm17509, Psmd6, Il3ra, Gm47794, Top2b, Thrb, Rtraf, Saysd1, Dnajc9, Anxa7, Camk2g, Gm30108, Rps24,
Slmap, Il17rd, Arhgef3, Gm49616, Erc2, Wnt5a, Cacna2d3, Sfmbt1, Stimate, Ankrd28, Gm24998, Tspan14, Prxl2a, Gm15765, Styx, Gnpnat1, Fermt2, Gm49123, ENSMUSG00000115410, Gm10371, Gm49132, Gch1, Wdhd1, Socs4, Gm49150,
ENSMUSG00000021846, Tmem260, Klhl33, Rnase6, Arhgef40, Mettl3, Abhd4, Slc7a8, Ap1g2, Emc9, Psme2, Rnf31, Ipo4, Tm9sf1, Gm49747, Tinf2, Gm49067, Tgm1, Rabggta, Dhrs1, Nop9, Gjb2, Micu2, ENSMUSG00000097303, Rcbtb1,
ENSMUSG00000101797, Pinx1, Kif13b, Fzd3, Gm48449, Esco2, Ephx2, ENSMUSG00000114621, Adam7, Lgi3, Reep4, Hr, Nudt18, Med4, Sucla2, Cog3, Naa16, Kbtbd7, Kbtbd6, Bora, Mzt1, Klf12, Commd6, Cln5, Mycbp2,
Slain1, ENSMUSG00000093192, Ndfip2, Gpc5, Abcc4, Cldn10, Dzip1, Ubac2, ENSMUSG00000102112, Tm9sf2, ENSMUSG00000085615, Gm5089, Zic2, 2610035F20Rik, Ptger4, Rictor, Cplane1, Nipbl, ENSMUSG00000078850, Gm46508, Gm49250, Prlr, Zfr, Gm48956, Laptm4b,
Stk3, Gm34529, Grhl2, Gm16136, Gm15941, Atp6v1c1, Lrp12, Sybu, 4930548G14Rik, Sntb1, 9130401M01Rik, Zhx1, Gm29394, Fbxo32, Gm15943, Klhl38, Tmem65, Pvt1, ENSMUSG00000098998, Adcy8, Efr3a, Adgrb1, ENSMUSG00000093340, Naprt, Gfus,
Sack1h, Puf60, Parp10, Tonsl, Ppp1r16a, Lrrc14, Recql4, Arhgap39, Rpl8, Gm49540, Rbfox2, Foxred2, Tst, Mpst, Mir6956, Polr2f, 1700088E04Rik, Gm16575, Pdgfb, Atf4, A430088P11Rik, Rbx1, Pmm1, Wbp2nl, Pheta2,
Gm29019, Serhl, Rnu12, A4galt, Arfgap3, Pacsin2, Nup50, Gtse1, ENSMUSG00000086424, Tafa5, Selenoo, Ncaph2, Lmf2, Chkb, ENSMUSG00000079242, Gm44502, Alg10, Mir7648, Yaf2, ENSMUSG00000116190, Twf1, Tmem117, ENSMUSG00000116058, ENSMUSG00000115699, Gm38144,
Gm49506, Drc2, Wnt10b, ENSMUSG00000116223, Gm49449, C1ql4, Spats2, Kcnh3, Tmbim6, Gm25897, ENSMUSG00000077443, Tmt1a, Csrnp2, ENSMUSG00000115912, Acvrl1, Acvr1b, Krt81, Krt78, Spryd3, Zfp740, Rarg, Slc61a1, Atp5mc2, Mir688, Hnrnpa1,
Itga5, Pde1b, Zfp263, ENSMUSG00000005983, Ift38, ENSMUSG00000103481, Glis2, Smim22, Usp7, Emp2, Nubp1, Cpped1, Mrtfb, Mir365-1, ENSMUSG00000109857, Bfar, Pphln1-ps1, Rrn3, Marf1, Ube2v2, Ypel1, Thap7, Gm49785, Slc7a4, Chrd,
Thpo, Senp2, Etv5, Rfc4, ENSMUSG00000116733, Rtp1, P3h2, Fgf12, Plaat1, Atp13a4, Lsg1, Acap2, ENSMUSG00000116946, Gm46560, Dlg1, Rnf168, Pcyt1a, Fyttd1, Rubcn, Lmln, Umps, Gm15829, Parp14, Fam162a, Mix23,
Stxbp5l, Zbtb20, Atp6v1a, Boc, Mir3081, Nectin3, Bbx, Trmt10c, Senp7, Nit2, ENSMUSG00000097876, Tbc1d23, Crybg3, Chmp2b, Mir99ahg, E330011O21Rik, D16Ertd472e, Gabpa, Atp5pf, Hemk2, ENSMUSG00000116885, Cldn8, Scaf4, Donson, Gm10785,
Itsn1, Mrps6, Slc5a3, Gm49711, Smim11, Cldn14, Fam3b, Snx9, Tulp4, Rnaset2a, Gm49673, Lix1, Zfp983, ENSMUSG00000117070, Zfp947, Zfp946, Zfp40, Thoc6, 9530082P21Rik, Kctd5, Amdhd2, Tbc1d24, Tedc2, Eci1, Pgp,
Bricd5, Nubp2, Tsr3, Gnptg, Mir3547, Ube2i, Tekt4, Lmf1, Mcrip2, Mettl26, Luc7l, ENSMUSG00000118107, Ggnbp1, Bak1, ENSMUSG00000117575, Gm22327, Gm50018, Tuba-rs1, Abcg1, Slc37a1, ENSMUSG00000118295, Pknox1, ENSMUSG00000093323, Cbs, U2af1,
ENSMUSG00000106106, Rcan2, Aars2, Gm16172, Dlk2, Ttbk1, Cul7, Gnmt, Ubr2, Cimip3, Gm20517, Bysl, Med20, Tomm6os, Gm15556, Foxp4, Apobec2, Lrfn2, Plcl2, Gm31143, Satb1, Gm20098, Kcnh8, Gm27217, Sgo1,
Sult1c2-ps1, Shd, Ubxn6, Plin5, Dpp9, Fem1a, Ptprs, Tincr, Mllt1, Txndc2, ENSMUSG00000117069, Gm20703, Gm9320, Spdyaos, Wdr43, ENSMUSG00000117637, Ypel5, Lclat1, Galnt14, Ehd3, Dpy30, Spast, Fam98a, Gm50029, Crim1,
ENSMUSG00000117648, Heatr5b, Gpatch11, Eif2ak2, Rmdn2, Cdkl4, Cox7a2l, ENSMUSG00000117611, ENSMUSG00000117393, Thada, Socs5, C330024C12Rik, 0610012D04Rik, Foxn2, Mettl4, 2700099C18Rik, Gm18526, Abhd3, 4930563E18Rik, Ankrd29, Cabyr, Kctd1, Dsc2, Garem1, Dtna,
Zfp24, Ino80c, Rprd1a, Slc39a6, Elp2, Fhod3, ENSMUSG00000054745, ENSMUSG00000117473, Slc25a46, ENSMUSG00000092124, Lims2, Myo7b, Map3k2, Apc, Gm10548, Lrrtm2, Snhg4, Prob1, Dnajc18, Ube2d2a, Cxxc5, Gm41693, Cystm1, Sra1, Slc35a4,
Apbb3, Tmco6, Rell2, Pcdh1, ENSMUSG00000089983, Dele1, 1700086O06Rik, Gnpda1, Ppp2r2b, Gm38337, ENSMUSG00000088804, ENSMUSG00000117411, Tnfaip8, Snx24, Prrc1, Ndst1, ENSMUSG00000093026, Mir378a, Ablim3, Gm50338, ENSMUSG00000118101, Impa2, Ptpn2, Cep192, 4930549G23Rik,
Ldlrad4, Rnmt, Mims1, Gm50260, Me2, Cxxc1, Lipg, 2010010A06Rik, Ctif, Haus1, Atp5f1a, Pstpip2, Setbp1, Gm18978, Naa12, Txnl4a, Hsbp1l1, Gm37015, 4930445N18Rik, Tshz1, Ptgr3, Ppp6r3, Ndufs8, Aldh3b2, Kdm2a,
Lrfn4, Tsga10ip, Sipa1, Scyl1, Syvn1, Sac3d1, Majin, Ppp2r5b, Nrxn2, Plcb3, Nudt22, Trpt1, Naa40, Mark2, Rtn3, Lgals12, Tmem179b, Lrrn4cl, ENSMUSG00000114220, Best1, Fads2, Ms4a4a, Stx3, Patl1, Dtx4,
Prune2, Rfk, Gm50181, D030056L22Rik, Gm52981, Gda, 1110059E24Rik, Abhd17b, Entrep1, Pabir1, Kank1, Pum3, Glis3, Plpp6, Spata6l, Ak3, Plgrkt, Ermp1, Brd10, Il33, Cstf2t, Atad1, Stambpl1, Slc16a12, Gm32081,
Hectd2, Ppp1r3c, Fgfbp3, Ffar4, Slc35g1, Ccnj, Slit1, ENSMUSG00000088220, Frat1, Sfrp5, Golga7b, Pyroxd2, Cnnm1, Gm47936, Entpd7, Gm24400, Cpn1, Erlin1, 1700039E22Rik, Slf2, Fbxw4, Pprc1, Cuedc2, Actr1a, Cyp17a1,
As3mt, Pcgf6, ENSMUSG00000092966, Itprip, Dusp5, Gm50394, Acsl5, Tcf7l2, Dclre1a, Nhlrc2, Gfra1, Eno4, Shtn1, Rab11fip2, ENSMUSG00000091378, Zfp950, Csf2ra, Gm13191, Frmd4a, Bend7, Sephs1, Phyh, Dhtkd1, Proser2, Usp6nl,
ENSMUSG00000118578, Gm13219, Atp5f1c, Kin, Vim, Stam, Stamos, Cacnb2, 4930426L09Rik, Pip4k2a, Dph7, Pnpla7, Mrpl41, Tor4a, Ndor1, Tmem203, Grin1os, Entpd2, Abca2, Paxx, Ptgds, Lcn12, Rabl6, Gm13358, Gm20532,
Abo, Surf1, Surf4, Stkld1, Wdr5, Rxra, Ralgds, Gtf3c5, Tsc1, Ak8, Spaca9, Ddx31, Gtf3c4, Barhl1, Prrt1b, Phyhd1, Sh3glb2, Miga2, Dolpp1, Ptges, Qrfp, Lcn2, Ptges2, St6galnac4, St6galnac6,
Fpgs, Sh2d3c, Niban2, Gm13523, Lrsam1, Rpl12, Ralgps1, Zbtb34, Zbtb43, ENSMUSG00000084908, Gapvd1, Hspa5, Gm13448, Cntrl, Gm43128, Ggta1, ENSMUSG00000081496, Lhx2, Psmb7, Wdr38, ENSMUSG00000085755, Arpc5l, Golga1, Ppp6c, Epc2,
Lypd6b, Gm13491, Nmi, Fmnl2, Baz2b, ENSMUSG00000086603, Rbms1, Dpp4, Ttc21b, Lrp2, Fastkd1, Ppig, Klhl23, Myo3b, Gm13633, Dcaf17, Mettl8, Slc25a12, Hat1, Pdk1, Cdca7, Ola1, Atf2, Haglr, ENSMUSG00000085015,
Gm14426, Hoxd1, Med19, Tmx2, Gm28635, Clp1, Ptpmt1, ENSMUSG00000091037, Harbi1, Atg13, Ambra1, Gm9821, Mir6999, Pex16, Cry2, 4631405J19Rik, Api5, Traf6, Abtb2, Fbxo3, 4931422A03Rik, A930018P22Rik, Elp4, Immp1l, Bdnf,
Ccdc34, Gm22676, Scg5, Dph6, Gm13972, Gm36979, Bmf, Rmdn3, Ino80, Rtf1, Mga, Zfp106, Tmem62, ENSMUSG00000105465, Map1a, Ppip5k1, Golm2, Gm14019, Duoxa2, Duox2, Slc30a4, ENSMUSG00000087017, Bloc1s6, Bloc1s6os, Sqor,
Ciao1, Tmem127, Prom2, Mrps5, Zfp661, Zc3h6, Gm10762, Vps16, Pced1a, Ubox5, Fastkd5, Siglec1, Mavs, Cds2, Gpcpd1, Mcm8, Trmt6, Fermt1, Jag1, Ism1, ENSMUSG00000085071, Kif16b, Dstn, Ovol2, ENSMUSG00000084837,
Naa20, Thbd, Gzf1, Entpd6, Pygb, Gm23598, Srxn1, Rbck1, Sox12, Defb22, ENSMUSG00000084935, Bcl2l1, Snta1, E2f1, ENSMUSG00000085483, Chmp4b, Ahcy, 2310005A03Rik, Trpc4ap, Cep250, 4930405A21Rik, Adig, Plcg1, Gm22936, Ift52,
Pkig, Sdc4, Gm14302, Gm20458, Spint3, ENSMUSG00000083740, Wfdc11, Snx21, Ctsa, Neurl2, 1700025C18Rik, Gm14397, Cdh22, Slc35h1, Slc2a10, Sulf2, Prex1, Stau1, Kcnb1, 1110018N20Rik, ENSMUSG00000085914, ENSMUSG00000087684, Ripor3, Gm14236, Gm52960,
Cyp24a1, Gm14637, Tfap2c, Gm20490, Pmepa1, Pmepa1os, Npepl1, Prelid3b, Slco4a1, Gid8, Slc17a9, Ythdf1, ENSMUSG00000070461, Ppdpf, Gmeb2, Uckl1, Tcea2, Chmp4c, Pde7a, ENSMUSG00000048106, Hps3, Mynn, Gpr160, Phc3, Pex5l,
Acad9, Plk4, ENSMUSG00000103843, Slc7a11, 5031434O11Rik, Gm38200, Maml3, Gm20402, Rfxap, Dclk1, Pfn2, Tsc22d2, Serp1, Eif2a, ENSMUSG00000106553, P2ry1, Arhgef26, Mme, Lekr1, Veph1, Mlf1, Rarres1, Schip1, Ift80, Smc4,
Trim59, Ppm1l, Npy2r, Lrat, Rbm46os, Gatb, ENSMUSG00000085527, Sh3d19, Gm37493, Ntrk1, Prcc, Slc25a44, Rab25, Arhgef2, Thbs3, Cks1b, Shc1, Crtc2, Dennd4b, Tdrkh, ENSMUSG00000097515, Gm42463, Mrpl9, Oaz3, Pi4kb,
Mindy1, Anxa9, Ensa, Ecm1, Aph1a, Sf3b4, ENSMUSG00000097204, Ankrd35, Acp6, Notch2, Nras, ENSMUSG00000084653, Wnt2b, Ddx20, Inka2, Dennd2d, 2010016I18Rik, Lrif1, Slc6a17, Csf1, ENSMUSG00000105944, Ampd2, Gm12500, Atxn7l2, Gm12523,
ENSMUSG00000088185, Dph5, A930005H10Rik, Extl2, Plppr4, F3, Gm43823, ENSMUSG00000105784, Ap1ar, Gm43653, Elovl6, Gm35986, Ints12, Gstcd, Arhgef38, Tet2, Gm42567, Cisd2, Manba, Lamtor3, Gm43689, Gtf2b, Znhit6, Ccn1, ENSMUSG00000097183,
Ssx2ip, Adgrl2, Dnajb4, St6galnac3, Ankrd13c, Srsf11, Lrrc40, Gm43362, Lyn, Rps20, Gm24016, Plag1, Chchd7, Rab2a, Chd7, Ccne2, Esrp1, Fsbp, Otud6b, Osgin2, Fbxl4, ENSMUSG00000046219, Gm11906, Map3k7, Casp8ap2,
Cnr1, Nfx1, Aqp7, Nol6, Fam219a, Phf24, Atosb, ENSMUSG00000096974, Gba2, Rgp1, Or13j1, Reck, Zbtb5, 1700055D18Rik, Frmpd1, ENSMUSG00000085876, Tdrd7, Anp32b, Gm16731, Trim14, Alg2, Sec61b, Zfp189, Mrpl50, Pgap4,
Rnf20, Mexis, Fsd1l, Fktn, D630039A03Rik, Zkscan16, Inip, Rgs3, Whrn, Trim32, Ptprd, ENSMUSG00000086293, Zdhhc21, Ttc39b, Bnc2, Sh3gl2, Mllt3, Gm12631, Hook1, 9530080O11Rik, Jak1, Sgip1, Dnai4, Dab1, Ssbp3,
Yipf1, Ndc1, Zyg11a, Txndc12, Btf3l4, Kti12, Osbpl9, Pdzk1ip1, Rad54l, Lurap1, Nasp, Eif2b3, Eri3, Dph2, Artn, Kdm4a, Med8, Szt2, ENSMUSG00000086683, Rimkla, Frg2f1, Kcnq4, Rlf, Mycl, ENSMUSG00000087307,
Rhbdl2, ENSMUSG00000086087, Fhl3, Yrdc, 1110065P20Rik, Grik3, Map7d1, Sfpq, Gja4, Gjb4, Zscan20, Gm12992, Rcc1, Sesn2, Gm12981, Rpa2, Zdhhc18, Arid1a, Gm12985, Cd52, Sh3bgrl3, Extl1, Ldlrap1, Ncmap, Pnrc2,
Fuca1, ENSMUSG00000059291, E2f2, Hnrnpr, Kdm1a, Epha8, Zbtb40, Wnt4, Cdc42, Ece1, Ddost, Gm52956, Mrto4, Emc1, ENSMUSG00000094359, Rcc2, Sdhb, Szrd1, Arhgef19, 4930455G09Rik, Gm13062, Tnfrsf1b, Fbxo6, Pik3cd, Dnajc11
